GO term: regulation of miRNA metabolic process
Species: Rattus norvegicus
Database: Gene Ontology annotations
Description: Any process that modulates the frequency, rate or extent of miRNA metabolic process.
Identifier: GO:2000628
Synonyms: regulation of microRNA metabolic process
Parent terms: is a regulation of RNA metabolic process
Regulates: regulates miRNA metabolic process
Child terms with annotated genes: regulation of miRNA transcription (81); regulation of miRNA catabolic process (7); negative regulation of miRNA metabolic process (35); positive regulation of miRNA metabolic process (66)
Aspect: biological process
Evidence codes: IEA electronic annotation; ISO sequence orthology

Genes annotated directly (5):
- Khsrp (KH-type splicing regulatory protein): acts upstream of or within, ISO
- Rc3h1 (ring finger and CCCH-type domains 1): involved in, IEA; ISO
- Dicer1 (dicer 1 ribonuclease III): acts upstream of or within, ISO
- Rc3h2 (ring finger and CCCH-type domains 2): involved in, IEA; ISO
- Drosha (drosha ribonuclease III): acts upstream of or within, ISO

Further genes annotated to more specific terms (91):
Agt, Apln, App, Ar, Atoh8, Bmp2, Bmp4, Bmpr1a, Ctcf, Egfr, Egr1, Ep300, Esr1, Ets1, Fos, Fosl1, Foxo3, Gas5, Gata2, Gata3, Gata4, Gata6, Gnl3, Hdac2, Hdac4,
Hif1a, Hras, Il10, Il6, Jun, Klf4, Lilrb4, Lin28b, Mrtfa, Mrtfb, Myb, Myc, Myocd, Ncor1, Ncor2, Nfatc3, Nfatc4, Nfib, Nfkb1, Ngfr, Notch2, Notch3, Nr1h2, Nr2f1, Nr3c1,
Olr1, Pax6, Pdgfb, Pnpt1, Pou2f1, Pou5f1, Ppara, Ppard, Pparg, Prl, Ptger3, Pvt1, Qki, Rara, Rela, Rest, Smad1, Smad3, Smad4, Smad6, Smarca4, Sox9, Spi1, Srebf1, Srebf2,
Srf, Stat3, Tead1, Tent2, Tert, Tgfb1, Tgfb2, Tgfbr1, Tnf, Tp53, Twist1, Wt1, Yy1, Zc3h12a, Zfp512b, Zswim8
